Phenotype: Abnormal urine sebacic acid concentration
Species: Homo sapiens
Database: Human Phenotype Ontology gene annotations
Description: Abnormal concentration of sebacic acid in the urine.
Identifier: HP:0500251
Synonyms: Abnormal urine decanedioic acid concentration
Parent terms: is a Abnormal urine metabolite level

Genes with this phenotype in their diseases (1):
- CA5A (carbonic anhydrase 5A): hyperammonemic encephalopathy due to carbonic anhydrase VA deficiency (OMIM:615751, 1/2)
